Organism: Homo sapiens
Source: Enrichr library DisGeNET
Set type: genes associated with a disease
Resource: https://www.disgenet.org

Genes (121):
ACAD9, ACADL, ACADM, ACADS, ACADVL, ACSF3, AGA, AGL, ALDH18A1, ANOS1, ARG1, ARSA, ARSB, ASL, ASS1, ATPAF2, AUH, BCKDHA, BCKDHB, BTD, CA5A, CAD, CD320, CLN3, CLN5,
CLN6, CLN8, CPS1, CPT1A, CPT2, CYC1, CYP27A1, DBT, DLD, ENO3, ETFA, ETFB, ETFDH, GAA, GALC, GALNS, GBA1, GBE1, GLA, GLB1, GLS, GLUD1, GLUL, GM2A, GNPTAB,
GYS1, GYS2, HADHA, HADHB, HGSNAT, HLCS, HMGCL, HMGCS2, HNF4A, HYAL1, IDS, IDUA, IVD, KMT2D, LIPA, LMBRD1, LPIN1, MAN2B1, MANBA, MCCC1, MCCC2, MCEE, MCOLN1, MFSD8, MKKS,
MLYCD, MMAA, MMAB, MMACHC, MMUT, MSTN, MTG1, MTR, MTRR, NAGA, NAGLU, NAGS, NEU1, NFKB1, NPC1, NPC2, NR1H4, OAT, OGDH, OPA3, OTC, PCCA, PCCB, PFKM, POLG,
PPT1, PYGL, PYGM, SERAC1, SGSH, SLC17A5, SLC22A5, SLC25A13, SLC25A15, SLC25A20, SLC37A4, SLC7A7, SMPD1, SUCLG1, SUMF1, TAFAZZIN, TMEM70, TPP1, TUFM, TYMS, UQCRC2

Gene set: Hyperammonemia
